Natural killer T(NKT) cell, Cerebrospinal fluid
Homo sapiens, CellMarker 2.0

Papers: The Role of Hemoglobin Subunit Delta in the Immunopathy of Multiple Sclerosis: Mitochondria Matters. Frontiers in immunology 2021 (PMID 34504491)
Tissue: Cerebrospinal fluid
Condition: normal

Marker genes (4):
- KLRC1 (killer cell lectin like receptor C1): experiment (PMID 34504491)
- GNLY (granulysin): experiment (PMID 34504491)
- NKG7 (natural killer cell granule protein 7): experiment (PMID 34504491)
- FLT3 (fms related receptor tyrosine kinase 3): experiment (PMID 34504491)
